Organism: Homo sapiens
Source: ChEA3 tissue library, skin
Content: genes co-expressed with the factor in samples of this tissue

Co-expressed genes (300):
BAZ1B, RP11-130L8.3, CKAP2, RP1-152L7.8, RP11-848P1.7, RP11-438E8.2, IFRD2, CCDC91, CCPG1, RGPD3, PGP, HMGN2P10, PRPF38AP2, LSMEM2, LTBR, ANAPC11, HARS1, TCEANC2, RPS20P1, HMGB1P10, AKAP10, PPIAP20, RP1-96H9.5, RP11-172F4.2, UBE2D3P1,
ATP5MGP2, DNAJC2, AL592183.1, AC005822.1, DARS1, NSUN6, DIS3L2, NCAPH2, MICOS10, AC005517.3, RSL24D1P8, CTD-2014N11.1, CNOT4, TXNP5, SGO1, ALKBH4, FJX1, MRS2, IGHVII-44-3, MICOS10P3, RP11-649E7.8, SNW1, RP11-227H15.7, AC243587.1, HMGN2P5,
RP11-927P21.8, POM121, AIDA, HAUS7, MRPL49P1, MIXL1, PLD6, MAPDA, RP11-603J24.9, HMGB1P20, KAT7, TUBB, UQCRBP1, THAP12, RPL21P122, RPL26P19, PDLIM5, SBDSP1, PSMD12, RPL12P42, RP11-112N23.1, PNN, GUSBP5, CCT5P2, RPL12P15,
SPDYE1, TRMT10A, PDSS1, CDCA7, LRP12, RP11-168J18.6, RP11-368M16.3, RP11-481H12.1, RP11-310H4.6, OSTCP5, GJD2, NT5C1B, MRPL1, FAM133DP, AIFM2, ITGAD, ZC3HAV1, MRPL21, R3HDML, MCM8, ACSM5, TSPAN14, DEK, GTF2H2C, MRTO4,
RP11-357G3.2, RP4-612B18.1, AL355480.4, RP11-532L16.1, FTLP10, SPAAR, CMKLR2, RNPS1, RAD54B, FAM120C, AC073264.10, CENPA, CTSD, SNUPN, PLEKHA8P1, MASTL, RP11-43D4.2, NEXN, PVR, U2SURP, PRKCI, RBFOX3, EIF5B, CDCA8, USP9YP4,
IFI27L1, NUDT11, MAEL, NAA38, ZCCHC17, LRRC69, SHCBP1, UBE2Q2P2, AC104451.2, C5orf63, NFXL1, PGAM2, NUP160, NADK2, TNFSF13B, SRA1, CLSPN, TESMIN, MRLN, GS1-124K5.2, MGC2752, SNTA1, MCM6, RBMY2FP, CCNA2,
RP11-709A23.2, PRR11, DGCR6L, SCLY, CANT1, CTNNAL1, RP11-267J23.4, LMAN1, CENPQ, NPM1P35, SCYL3, DAND5, PFDN5, PRR5-ARHGAP8, ASCC3, AC013461.1, RP11-570L14.1, MED19, DHX33, AC133965.1, SYNC, DUT, KIAA0408, POLR1E, ZNF579,
SLC43A2, EIF3J, ECT2, BNIP3P37, LAYN, RP11-624D20.1, MYL6P1, TPRX1, RPL23AP83, PHAX, AC008759.1, KPNB1, XYLB, ZFAND4, RRP36, KATNA1, SRPK3, RPL39P3, NUF2, ZBED8, RCN1, SPRYD4, RP11-34P1.2, FRG1KP, FAXDC2,
AC073657.1, SLC19A3, LGALS1, CEP55, ERCC6L, GCLM, SOAT1, TMEM108, CDCA2, TOP2A, RPL24P2, USP10, ETNPPL, CYP2B6, PRAM1, OR6R2P, HNRNPMP1, APAF1, TMEM216, KNL1, WDR76, DDIAS, CD82, LRR1, BUB3,
ABHD11, GSPT1, AGGF1, ALCAM, MAP6D1, TSLIG3A, FBXW10, HS3ST1, TMEM200B, AGPS, RNF41, MKI67, RP11-2J18.1, SOCS4, GTF3C3, PLA2G12A, NCAPG, DTD2, AC079150.2, DNA2, MIS18A, PHLPP2, GART, B3GALT6, HJURP,
XRCC3, ANO10, MRPL16, SPATA4, RP5-1099D15.1, SMAP1, QTRT2, H2AC4, C2orf80, ANLN, MTND2P12, PTPN2, PPP1R14D, SLC25A24, AURKA, TRAPPC8, EYA1, PCLAF, TMEM201, KANK3, SLC25A41, OTUD6B, RP11-108M12.2, RP11-88H1.1, PDCD1LG2,
RHOQP1, FASTKD2, RP11-483G21.3, CBX1, PRPF38B, GNPNAT1, COPS9, VN1R83P, CCL15, ZCRB1, PSMC1, AFG1L, BLOC1S2, TMED7, FUCA2, MAD2L1, ATPAF1, SMC2, CTD-2010I16.1, SAPCD1, NEIL3, ATP13A3, RP11-419L20.2, ANKS1B, ZNHIT6

Transcription factor: ZBTB2 (zinc finger and BTB domain containing 2)
